Organism: Homo sapiens
Source: KEA3, STRING.bind library
Content: physical partners from STRING

Interacting proteins (79):
RGMB, PARD3, NOG, ZFYVE16, GRID2IP, A1BG-AS1, SMAD3, PARD3B, CER1, SMAD1, FKBP1A, RHOA, SOSTDC1, PARD6A, INHBB, CHRD, BMPR2, NEDD4, ACVRL1, TFR2, FST, MYO10, TFRC, TF, PARD6G,
BMPR1A, KIAA1614, BAMBI, SMAD2, NEDD4L, ACVR1, HJV, SMURF1, WWP1, RHOB, ROR2, LNX1, FKBP1B, ITCH, WWP2, BMP4, DNMT1, PATJ, TGFB1, SMAD9, BMP7, HFE, BMP6, BMP2, BIRC6,
AHSG, PPP1R15A, GREM1, EZH2, ACVR2A, GDF5, CHRDL1, SMAD5, FKBP1C, AMHR2, SMURF2, SGK3, IGDCC3, RHOC, XIAP, PARD6B, TGFBR2, ACVR2B, MAGI3, SMAD6, SMAD7, RGMA, PPP1CA, DLG5, B2M,
SMAD4, INHBA, CASK, PDZD2

Kinase: BMPR1B (bone morphogenetic protein receptor type 1B)
